# ZNF217 (zinc finger protein 217) (part 2 of 3)

Organism: Homo sapiens
Source: GTRD 20.06
Method: at least one ChIP-seq meta-cluster of the factor in the promoter, -1000 to +100 bp from the transcription start site

Bound genes, continued:
ENSG00000260233, ENSG00000260249, ENSG00000260342, ENSG00000260404, ENSG00000260443, ENSG00000260475, ENSG00000260493, ENSG00000260498, ENSG00000260519, ENSG00000260526, ENSG00000260572, ENSG00000260641, ENSG00000260714, ENSG00000260729, ENSG00000260778, ENSG00000260899, ENSG00000260923, ENSG00000260927, ENSG00000261067, ENSG00000261071, ENSG00000261202, ENSG00000261215, ENSG00000261242, ENSG00000261459, ENSG00000261595,
ENSG00000261717, ENSG00000261804, ENSG00000261832, ENSG00000261886, ENSG00000262099, ENSG00000262304, ENSG00000262560, ENSG00000262633, ENSG00000262879, ENSG00000263020, ENSG00000263212, ENSG00000263366, ENSG00000263620, ENSG00000263809, ENSG00000263884, ENSG00000263917, ENSG00000264057, ENSG00000264187, ENSG00000264488, ENSG00000264538, ENSG00000264772, ENSG00000265257, ENSG00000265342, ENSG00000265818, ENSG00000266202,
ENSG00000266302, ENSG00000266904, ENSG00000266929, ENSG00000266933, ENSG00000267001, ENSG00000267022, ENSG00000267047, ENSG00000267120, ENSG00000267140, ENSG00000267144, ENSG00000267173, ENSG00000267188, ENSG00000267191, ENSG00000267261, ENSG00000267280, ENSG00000267314, ENSG00000267332, ENSG00000267360, ENSG00000267409, ENSG00000267416, ENSG00000267422, ENSG00000267477, ENSG00000267532, ENSG00000267581, ENSG00000267676,
ENSG00000267737, ENSG00000267740, ENSG00000267764, ENSG00000268061, ENSG00000268107, ENSG00000268163, ENSG00000268173, ENSG00000268266, ENSG00000268267, ENSG00000268364, ENSG00000268400, ENSG00000268744, ENSG00000268790, ENSG00000268889, ENSG00000269026, ENSG00000269038, ENSG00000269307, ENSG00000269388, ENSG00000269476, ENSG00000269590, ENSG00000269859, ENSG00000269961, ENSG00000270024, ENSG00000270084, ENSG00000270204,
ENSG00000270249, ENSG00000270269, ENSG00000270316, ENSG00000270332, ENSG00000270516, ENSG00000270562, ENSG00000270673, ENSG00000270876, ENSG00000270982, ENSG00000271040, ENSG00000271099, ENSG00000271361, ENSG00000271538, ENSG00000271631, ENSG00000271793, ENSG00000271853, ENSG00000271855, ENSG00000271888, ENSG00000271938, ENSG00000271991, ENSG00000272081, ENSG00000272205, ENSG00000272273, ENSG00000272459, ENSG00000272524,
ENSG00000272556, ENSG00000272617, ENSG00000272645, ENSG00000272662, ENSG00000272663, ENSG00000272734, ENSG00000272741, ENSG00000272752, ENSG00000272869, ENSG00000272894, ENSG00000272931, ENSG00000273062, ENSG00000273155, ENSG00000273189, ENSG00000273249, ENSG00000273269, ENSG00000273270, ENSG00000273297, ENSG00000273432, ENSG00000273654, ENSG00000274086, ENSG00000274322, ENSG00000274430, ENSG00000274551, ENSG00000274760,
ENSG00000275033, ENSG00000275121, ENSG00000275198, ENSG00000275294, ENSG00000275634, ENSG00000275645, ENSG00000275674, ENSG00000276141, ENSG00000276185, ENSG00000276302, ENSG00000276362, ENSG00000276784, ENSG00000276945, ENSG00000276958, ENSG00000277035, ENSG00000277142, ENSG00000277324, ENSG00000277511, ENSG00000277553, ENSG00000277602, ENSG00000277830, ENSG00000278013, ENSG00000278020, ENSG00000278077, ENSG00000278773,
ENSG00000278952, ENSG00000279029, ENSG00000279086, ENSG00000279329, ENSG00000279362, ENSG00000279378, ENSG00000279407, ENSG00000279539, ENSG00000279605, ENSG00000279708, ENSG00000279809, ENSG00000279825, ENSG00000279879, ENSG00000279901, ENSG00000279988, ENSG00000280138, ENSG00000280161, ENSG00000280233, ENSG00000280277, ENSG00000280331, ENSG00000280365, ENSG00000280426, ENSG00000280440, ENSG00000280530, ENSG00000280607,
ENSG00000280671, ENSG00000280734, ENSG00000280778, ENSG00000280904, ENSG00000280987, ENSG00000281010, ENSG00000281126, ENSG00000281311, ENSG00000281348, ENSG00000281472, ENSG00000281501, ENSG00000281676, ENSG00000282527, ENSG00000282682, ENSG00000282827, ENSG00000282836, ENSG00000282988, ENSG00000283156, ENSG00000283189, ENSG00000283234, ENSG00000283253, ENSG00000283299, ENSG00000283332, ENSG00000283352, ENSG00000283563,
ENSG00000283590, ENTPD1-AS1, ENTPD3-AS1, ENTPD4, ENTREP3, ENY2, EOGT, EPB41L3, EPB41L4B, EPB41L5, EPC1, EPC1-AS1, EPC2, EPCAM, EPCIP-AS1, EPG5, EPHA1, EPHA3, EPHA7, EPHB3, EPHB4, EPN1, EPN2, EPN3, EPOR,
EPS15, EPS8, EPS8L1, EPS8L3, ERAL1, ERBB2, ERBIN, ERC1, ERCC4, ERCC5, ERCC6L2, ERCC6L2-AS1, ERF, ERH, ERI2, ERI3, ERICH1, ERLIN2, ERLNC1, ERMARD, ERO1B, ERP27, ERP44, ERV3-1, ERVK3-1,
ERVW-1, ESCO2, ESPL1, ESPN, ESR2, ESRP1, ESRP2, ESRRA, ESS2, ESYT1, ESYT3, ETFA, ETFBKMT, ETFDH, ETNK2, ETS2, ETV1, ETV2, EVI5L, EVPL, EWSAT1, EWSR1, EXD2, EXD3, EXO1,
EXOC1, EXOC2, EXOC4, EXOC6B, EXOG, EXOSC1, EXOSC10, EXOSC2, EXOSC3, EXOSC4, EXOSC5, EXOSC6, EXOSC7, EXOSC8, EXOSC9, EXTL3, EXTL3-AS1, EYA3, EZH2, F11R, F8, FAAH, FAAP100, FAAP20, FADS1,
FADS2, FAF1, FAHD1, FAM107B, FAM114A2, FAM117A, FAM117B, FAM120C, FAM135A, FAM13A, FAM149B1, FAM161A, FAM168A, FAM185A, FAM187A, FAM193A, FAM193B, FAM199X, FAM204A, FAM20B, FAM216A, FAM217B, FAM218A, FAM21EP, FAM220A,
FAM221B, FAM222A, FAM222B, FAM227A, FAM227B, FAM228B, FAM234A, FAM234B, FAM241B, FAM32A, FAM47E, FAM53A, FAM76B, FAM81A, FAM86EP, FAM86JP, FAM88B, FAM8A1, FAN1, FANCD2, FANCG, FANCL, FANCM, FARS2, FARSA,
FAS, FASN, FASTKD1, FASTKD4, FASTKD5, FAT4, FBF1, FBXL13, FBXL14, FBXL18, FBXL19, FBXL19-AS1, FBXL2, FBXL20, FBXL5, FBXL6, FBXL9P, FBXO15, FBXO22, FBXO24, FBXO25, FBXO27, FBXO31, FBXO33, FBXO34,
FBXO34-AS1, FBXO36, FBXO38, FBXO41, FBXO45, FBXO46, FBXO48, FBXO5, FBXO8, FBXO9, FBXW11, FBXW2, FBXW5, FBXW7, FBXW8, FBXW9, FCER2, FCF1, FCHO1, FCHO2, FCSK, FDFT1, FDPS, FDX2, FDXACB1,
FEM1A, FEM1B, FEN1, FER, FERRY3, FFAR2, FGD4, FGD5-AS1, FGD6, FGF13, FGFR1, FGFR2, FGFR4, FHDC1, FHIT, FHL1P1, FHL2, FIGNL1, FIRRM, FIS1, FITM2, FIZ1, FKBP15, FKBP1A, FKBP2,
FKBP3, FKBP4, FKBPL, FLAD1, FLCN, FLJ33534, FLJ38576, FLNC-AS1, FLOT1, FLT3LG, FLYWCH1, FMC1, FMC1-LUC7L2, FMN1, FMNL2, FMO4, FMR1, FNDC10, FNIP2, FNTA, FNTB, FO704657.1, FOSB, FOSL2, FOXA3,
FOXJ3, FOXM1, FOXN2, FOXN3, FOXO4, FOXP1, FOXP2, FRA10AC1, FRAT2, FRMD4B, FRMD5, FRRS1, FRS2, FRS3, FSD1, FSIP1, FSTL5, FTCD, FTO, FTSJ1, FTSJ3, FUBP1, FUBP3, FUCA2, FUNDC2,
FURIN, FUS, FUT2, FUZ, FXN, FXR1, FXYD2, FXYD3, FXYD6-AS1, FYCO1, FZD1, FZD2, FZD3, FZD4, FZD4-DT, FZD5, FZR1, G2E3, G3BP2, G6PC3, G6PD, GAB1, GAB2, GABARAP, GABBR2,
GABPA, GABPB2, GADD45B, GADD45GIP1, GALC, GALK2, GALM, GALNS, GALNT10, GALNT11, GALNT7, GALNT8, GAN, GANAB, GANC, GAPVD1, GAR1, GAR1-DT, GARNL3, GARS1, GASK1B, GATA6, GATA6-AS1, GATAD1, GATAD2B,
GATB, GATC, GBA1, GBA1LP, GBA2, GCA, GCC2, GCDH, GCH1, GCHFR, GCLC, GCN1, GCNT3, GDAP1, GDF15, GDF5, GDF9, GEMIN2, GEMIN6, GEN1, GET3, GET4, GFI1B, GFM1, GFM2,
GFOD2, GFPT1, GFUS, GGA1, GGA3, GGCX, GGH, GGNBP2, GHET1, GHITM, GHR, GID4, GIGYF2, GIHCG, GIN1, GIPC1, GIPC2, GIRGL, GIT2, GJC3, GK5, GKAP1, GLA, GLB1L, GLG1,
GLI1, GLIPR1L2, GLIS2, GLO1, GLOD4, GLOD5, GLRX3, GLRX5, GLT8D1, GLT8D2, GLTP, GLUD1P3, GLYCTK, GMDS, GMDS-DT, GMFG, GMIP, GMPPA, GMPR2, GNA13, GNAI2, GNAI3, GNAL, GNAS, GNAT2,
GNB2, GNG5, GNG7, GNGT1, GNL1, GNL3, GNL3L, GNPTG, GNS, GOLGA2, GOLGA3, GOLGA4-AS1, GOLT1B, GON4L, GOPC, GORASP1, GOSR1, GOSR2, GPALPP1, GPANK1, GPATCH11, GPATCH3, GPATCH4, GPBP1L1, GPD1L,
GPD2, GPHN, GPHRA, GPHRB, GPKOW, GPLD1, GPN2, GPN3, GPNMB, GPR107, GPR108, GPR137, GPR146, GPR155, GPR156, GPR160, GPR161, GPR19, GPR35, GPR89P, GPRC5A, GPS2, GPT2, GRAMD1C, GRB2,
GRB7, GREB1, GRHL1, GRHL2, GRHL2-DT, GRK3, GRK3-AS1, GRK4, GRK6, GRM4, GRN, GRPEL2, GRWD1, GSAP, GSE1, GSK3A, GSK3B, GSK3B-DT, GSPT1, GSTCD, GSTK1, GSTM4, GSTO2, GSTP1, GTF2A1,
GTF2A1-AS1, GTF2A2, GTF2B, GTF2E1, GTF2E2, GTF2F2, GTF2H1, GTF2H2C, GTF2H3, GTF2H4, GTF2I, GTF2IP1, GTF2IP12, GTF2IP4, GTF2IRD1P1, GTF3A, GTF3C3, GTF3C4, GTF3C5, GTF3C6, GTPBP2, GTPBP3, GUCD1, GUSB, GUSBP1,
GUSBP11, GXYLT1, GYS1, H2AC12, H2AC15, H2AC17, H2AC20, H2AC6, H2AC7, H2AZ1, H2AZ2-DT, H2BC11, H2BC12, H2BC15, H2BC17, H2BC18, H2BC21, H2BC4, H2BC5, H2BC6, H2BC9, H3-3B, H3C10, H3C12, H4C1,
H4C11, H4C12, H4C13, H4C16, H4C2, H4C3, H4C4, H4C5, H4C8, H6PD, HACD1, HACD2, HACE1, HACL1, HADHA, HADHB, HADHBP1, HAGH, HAGHL, HARBI1, HARS1, HARS2, HAUS5, HAUS5-DT, HAUS6,
HAUS7, HAUS8, HAX1, HBA1, HBP1, HBS1L, HCFC1, HCFC1R1, HCFC2, HCG15, HCG27, HCG9, HCP5, HDAC11, HDAC11-AS1, HDAC2, HDAC4, HDAC4-AS1, HDAC6, HDAC8, HDAC9, HDDC2, HDGF, HDGFL2, HDLBP,
HEATR3, HEATR6, HEBP2, HECTD1, HECTD2, HELLS, HELQ, HEMK1, HEMK2, HERC1, HERC3, HEXA, HEXA-AS1, HEXB, HEXD, HEXIM1, HEXIM2, HEY1, HEYL, HIBADH, HIBCH, HIF1A-AS3, HIF1AN, HIGD1AP13, HIKESHI,
HIP1, HIPK1, HIPK1-AS1, HIRA, HIRIP3, HIST1H3B, HIVEP2, HLA-DMB, HLA-E, HLA-H, HLCS, HM13, HMBOX1, HMCN1, HMG20A, HMGCL, HMGCR, HMGCS1, HMGN1, HMGN4, HMGXB3, HNF4A, HNMT, HNRNPA0, HNRNPA2B1,
HNRNPA3, HNRNPAB, HNRNPC, HNRNPF, HNRNPH2, HNRNPLL, HNRNPM, HNRNPUL1, HOMER1, HOMEZ, HOOK1, HOOK2, HOPX, HOXA10, HOXA10-HOXA9, HOXA9, HOXC-AS2, HPF1, HPGD, HPS1, HPS4, HPS5, HPS6, HRCT1, HRH1,
HS3ST3B1, HSBP1, HSCB, HSD11B1L, HSD17B11, HSD17B12, HSD17B14, HSD17B2, HSD17B6, HSD17B7P2, HSDL2, HSF2BP, HSP90B1, HSPA12A, HSPA13, HSPA4, HSPA4L, HSPA6, HSPB6, HSPB9, HSPBP1, HSPD1, HSPE1, HSPE1-MOB4, HSPH1,
HTD2, HTR5A, HTRA2, HUS1, HYAL2, HYCC2, HYOU1, HYPK, IAH1, IARS1, ICA1, ICAM2, ICAM3, ICE1, ICMT, ICMT-DT, ID1, ID3, IDH1, IDH2, IDH3B, IDUA, IER2, IER3, IFI6,
IFIH1, IFNA11P, IFRD1, IFRD2, IFT122, IFT20, IFT38, IFT43, IFT56, IFT70A, IFT70B, IFT74, IFT81, IFT88, IFTAP, IGF1R, IGF2BP2, IGF2BP3, IGFL2-AS1, IGFL4, IGFLR1, IGHA1, IGHEP1, IGHMBP2, IGLV6-57,
IGSF23, IGSF8, IGSF9, IKBKG, IKZF1, IKZF2, IKZF4, IKZF5, IL13RA1, IL15, IL17D, IL17RC, IL1R2, IL1RAP, IL20RA, IL23A, IL23R, IL2RG, IL36RN, IL4I1, IL4R, IL5, IL5RA, ILF3, ILF3-DT,
ILRUN, ILRUN-AS1, IMMT, IMP3, IMP4, IMPA1, IMPACT, IMPDH1, INAVA, ING3, ING4, INHBA, INIP, INKA2, INO80, INO80B, INO80B-WBP1, INO80C, INO80E, INPP4B, INPP5A, INPP5D, INSIG2, INTS1, INTS10,
INTS12, INTS14, INTS2, INTS3, INTS5, INTS9, INVS, IPO11, IPO13, IPO4, IPO7, IPO8, IPPK, IQANK1, IQCC, IQCH, IQCK, IQCN, IQGAP1, IQGAP3, IRAK2, IREB2, IRF2BP1, IRGQ, IRX3,
ISCA1, ISCU, ISG15, ISG20L2, ISL2, ISLR2, ISY1, ISY1-RAB43, ITCH, ITGA2B, ITGA3, ITGA7, ITGAV, ITGB1, ITGB1-DT, ITGB1BP1, ITGB3BP, ITGB5, ITGB8, ITPR1, ITPR1-DT, ITPRID1, ITPRID2, ITSN1, IZUMO4,
JADE1, JADE2, JAG1, JAK2, JARID2, JARID2-AS1, JCHAIN, JMJD1C, JMJD4, JMJD6, JMJD8, JOSD2, JPH2, JPT1, JPX, JRK, JTB, JTB-DT, JUP, KALRN, KANK2, KANSL1, KANSL1L, KANSL3, KARS1,
KAT14, KAT2A, KAT7, KAT8, KATNA1, KATNAL1, KATNAL2, KATNB1, KATNBL1, KAZN, KBTBD11, KBTBD2, KBTBD3, KBTBD4, KBTBD6, KBTBD6-DT, KBTBD7, KBTBD8, KCNC3, KCNG3, KCNH8, KCNIP2, KCNIP2-AS1, KCNJ11, KCNJ13,
KCNK1, KCNK12, KCNQ2, KCNV1, KCTD1, KCTD10, KCTD14, KCTD16, KCTD18, KCTD20, KCTD21, KCTD21-AS1, KCTD3, KCTD5, KCTD9, KDM2A, KDM3A, KDM3B, KDM4A, KDM4B, KDM5A, KDM5C, KDSR, KEAP1, KHDC1,
KHDC1-AS1, KHDC4, KHDRBS1, KHSRP, KIAA0232, KIAA0319, KIAA0319L, KIAA0586, KIAA0753, KIAA1143, KIAA1191, KIAA1217, KIAA1586, KIAA1671, KIAA1958, KICS2, KIF13B, KIF14, KIF15, KIF16B, KIF1B, KIF20A, KIF22, KIF27, KIF2A,
KIF3A, KIF3B, KIF3C, KIF5C, KIFAP3, KIFBP, KIFC2, KIFC3, KITLG, KLC1, KLF5, KLF6, KLHDC10, KLHDC2, KLHDC3, KLHDC4, KLHDC8B, KLHL17, KLHL20, KLHL24, KLHL26, KLHL27, KLHL28, KLHL42, KLHL7,
KLHL8, KLRG1, KMT2A, KMT2B, KMT2D, KMT5A, KMT5B, KMT5C, KNL1, KNOP1, KNSTRN, KPNA1, KPNA3, KPNA6, KPNB1, KPNB1-DT, KPTN, KREMEN1, KRIT1, KRR1, KRT15, KRT18, KRT18P13, KRT19, KRT7,
KRT8, KRT80, KRTAP3-1, KRTAP5-5, KSR1, KSR2, KTN1, KXD1, KYAT1, L3MBTL2, LACTB, LAMA3, LAMB1, LAMC2, LAMP1, LAMTOR2, LAMTOR3, LAMTOR5, LAMTOR5-AS1, LANCL2, LAPTM4A, LARGE1, LARP4, LARS1, LARS2,
LAS1L, LATS2, LCA5, LCDR, LCEP1, LCK, LCMT1, LCMT1-AS1, LCMT2, LCN15, LCORL, LDAH, LDHA, LDLRAD4, LDLRAP1, LEKR1, LEMD2, LEMD3, LEPR, LEPROT, LERFS, LETM1, LETM2, LETMD1, LGALS3BP,
LGMN, LHFPL4, LHPP, LHX9, LIAS, LIG1, LIG3, LIMA1, LIN37, LIN52, LIN7C, LINC00216, LINC00240, LINC00365, LINC00528, LINC00536, LINC00620, LINC00652, LINC00662, LINC00667, LINC00680, LINC00853, LINC00863, LINC00881, LINC00886,
LINC00921, LINC00933, LINC00941, LINC00957, LINC01091, LINC01128, LINC01132, LINC01144, LINC01145, LINC01168, LINC01260, LINC01270, LINC01275, LINC01291, LINC01392, LINC01409, LINC01431, LINC01480, LINC01504, LINC01508, LINC01513, LINC01559, LINC01600, LINC01609, LINC01717,
LINC01730, LINC01775, LINC01778, LINC01816, LINC01844, LINC01990, LINC02026, LINC02093, LINC02098, LINC02130, LINC02168, LINC02288, LINC02343, LINC02356, LINC02363, LINC02366, LINC02408, LINC02541, LINC02569, LINC02611, LINC02614, LINC02615, LINC02633, LINC02652, LINC02716,
LINC02739, LINC02747, LINC02756, LINC02848, LINC02851, LINC02889, LINC02980, LINC02981, LINC02987, LINC03009, LINC03013, LINC03015, LINC03040, LINC03048, LINC03057, LINC03235, LINGO1, LINS1, LIPG, LIPT1, LITAF, LIX1L, LIX1L-AS1, LLGL1, LLPH,
LLPH-DT, LMAN2, LMAN2L, LMBR1, LMBRD1, LMBRD2, LMF2, LMNA, LMNB1, LMNB1-DT, LMNTD1, LMO7, LMTK2, LNCTAM34A, LNP1, LNPEP, LNX2, LOC100128548, LOC100129554, LOC100130612, LOC100130801, LOC100420531, LOC100505942, LOC100506235, LOC100507250,
LOC100996437, LOC101926948, LOC101927344, LOC101927572, LOC101927896, LOC101928053, LOC101929566, LOC101929577, LOC101929609, LOC105274304, LOC105369167, LOC105369728, LOC105369908, LOC105370532, LOC105370777, LOC105371083, LOC105372165, LOC105372295, LOC105372430, LOC105372710, LOC105372988, LOC105373496, LOC105378209, LOC107986277, LOC107986951,
LOC122526780, LOC124900192, LOC124900275, LOC124901405, LOC124901449, LOC124901990, LOC124902280, LOC124902769, LOC124902860, LOC124903031, LOC124903629, LOC124903667, LOC124903670, LOC124903956, LOC124904795, LOC124905013, LOC124906195, LOC124908064, LOC127814295, LOC284788, LOC388282, LOC646012, LOC730098, LOC93429, LONP2,
LONRF1, LOXL3, LOXL4, LPAR5, LPCAT3, LPCAT4, LPIN2, LPP-AS2, LPXN, LRATD1, LRBA, LRCH4, LRGUK, LRIG1, LRIG2, LRIG2-DT, LRIG3, LRP1, LRP12, LRP3, LRP4-AS1, LRP6, LRPAP1, LRPPRC, LRRC23,
LRRC37A3, LRRC37A5P, LRRC40, LRRC41, LRRC45, LRRC46, LRRC47, LRRC49, LRRC51, LRRC57, LRRC59, LRRC8A, LRRC8C, LRRC8D, LRRD1, LRRFIP1, LRRFIP2, LRSAM1, LRWD1, LSG1, LSM10, LSM4, LSM5, LSM7, LSR,
LTA4H, LTAP1, LTBP1, LTBP4, LTN1, LUC7L, LUC7L2, LUCAT1, LURAP1L-AS1, LXN, LYPD5, LYPLA2, LYPLAL1, LYPLAL1-DT, LYRM1, LYRM2, LYRM4, LYRM7, LYRM9, LYSMD1, LYSMD3, LZIC, LZTFL1, LZTR1, LZTS3,
M6PR, MACC1, MACIR, MACO1, MACROD1, MAD1L1, MAD2L1BP, MADCAM1, MADD, MAF1, MAFB, MAFK, MAGED2, MAGOH, MAGOH-DT, MAGOHB, MAIP1, MAK16, MALAT1, MAML3, MAMSTR, MAN1A2, MAN1C1, MAN2A2, MAN2C1,
MANBAL, MANEA-DT, MANEAL, MANF, MANSC1, MAOA, MAP1LC3B, MAP2, MAP2K1, MAP2K6, MAP2K7, MAP3K10, MAP3K11, MAP3K12, MAP3K13, MAP3K2, MAP3K2-DT, MAP3K5, MAP3K7, MAP3K8, MAP4K4, MAP7, MAP7-AS1, MAP7D1, MAPDA,
MAPK1, MAPK10, MAPK7, MAPKAP1, MAPKAPK5, MAPKAPK5-AS1, MARCHF2, MARCHF4, MARCHF5, MARCHF7, MARCHF9, MARCKS, MARK2, MARK3, MARS1, MAST3, MASTL, MAT2A, MATCAP2, MATR3, MAX, MAZ, MBD5, MBD6, MBLAC1,
MBLAC2, MBOAT7, MBTD1, MBTPS2, MCCC1, MCCC2, MCEE, MCF2L2, MCFD2, MCL1, MCM10, MCM3, MCM3AP, MCM4, MCM6, MCM7, MCM8, MCM9, MCMBP, MCOLN1, MCOLN2, MCRIP2, MCRS1, MCTS2, MDC1,
MDGA1, MDH1, MDH2, MDM2, MDM4, MDN1, MEA1, MECOM, MED1, MED11, MED12L, MED14, MED15, MED18, MED19, MED20, MED22, MED23, MED24, MED25, MED26, MED27, MED29, MED6, MED8,
MED9, MEF2A, MEF2C, MEF2C-AS1, MEF2D, MEGF9, MEIS2, MEMO1, MEN1, MEPCE, MERTK, MESP1, MET, METAP1, METAP1D, METAP2, METRNL, METTL1, METTL13, METTL15, METTL17, METTL18, METTL23, METTL25, METTL25B,
METTL26, METTL2A, METTL2B, METTL3, METTL4, METTL6, METTL8, MEX3A, MFAP1, MFAP3, MFF, MFF-DT, MFN1, MFN2, MFSD11, MFSD6, MFSD8, MGAT1, MGAT2, MGME1, MGP, MGRN1, MGST1, MGST2, MGST3,
MIA2, MIA3, MIB1, MICA, MICAL2, MICAL3, MICB, MICOS13, MIDEAS, MIEF2, MIER1, MIF, MIGA1, MIMS1, MIOS, MIPEP, MIPEPP3, MIPOL1, MIR1273C, MIR128-1, MIR1289-1, MIR203A, MIR22HG, MIR3124, MIR3143,
MIR3189, MIR320A, MIR320C1, MIR3613, MIR3649, MIR3663, MIR3665, MIR378A, MIR3928, MIR3929, MIR4314, MIR4320, MIR4425, MIR4434, MIR4453HG, MIR4482, MIR4512, MIR4531, MIR4638, MIR4664, MIR4708, MIR4727, MIR4734, MIR4783, MIR4999,
MIR504, MIR5087, MIR5091, MIR5093, MIR5188, MIR5194, MIR548AL, MIR548AW, MIR548Z, MIR550A2, MIR5684, MIR5695, MIR5696, MIR5699, MIR5700, MIR5707, MIR5708, MIR6089, MIR618, MIR635, MIR638, MIR6782, MIR6853, MIR7-3, MIR7-3HG,
MIR8059, MIR9-1HG, MIR9-3HG, MIR933, MIRLET7I, MIRLET7IHG, MIS12, MIS18A, MIS18BP1, MITD1, MITF, MIX23, MKKS, MKNK2, MKRN2, MLLT3, MLPH, MLST8, MMACHC, MMP15, MMP28, MMUT, MNMIP1, MNT, MOB3A,
MOCS2, MOCS2-DT, MON1A, MON1B, MORC2, MORF4L1, MORF4L2, MORN2, MORN4, MOSPD1, MPDU1, MPDU1-AS1, MPG, MPHOSPH10, MPHOSPH10P1, MPHOSPH8, MPHOSPH9, MPI, MPIG6B, MPLKIP, MPND, MPV17L2, MPZL3, MRFAP1, MRI1,
MRM2, MRM3, MROCKI, MRPL1, MRPL10, MRPL11, MRPL13, MRPL15, MRPL16, MRPL19, MRPL20, MRPL21, MRPL22, MRPL24, MRPL27, MRPL3, MRPL30, MRPL32, MRPL34, MRPL35, MRPL36, MRPL38, MRPL39, MRPL4, MRPL40,
MRPL42, MRPL42P3, MRPL43, MRPL44, MRPL46, MRPL47, MRPL50, MRPL52, MRPL53, MRPL54, MRPL58, MRPL9, MRPS10, MRPS11, MRPS12, MRPS14, MRPS15, MRPS18A, MRPS18B, MRPS18C, MRPS21, MRPS22, MRPS23, MRPS25, MRPS26,
MRPS27, MRPS28, MRPS30, MRPS30-DT, MRPS31, MRPS31P5, MRPS33, MRPS34, MRPS35, MRPS7, MRPS9, MRRF, MSANTD3, MSH3, MSL2, MSL3, MSL3P1, MSX1, MT1A, MTBP, MTCL2, MTCO3P12, MTDH, MTERF1, MTERF4,
MTF2, MTG2, MTHFD1, MTHFD2L, MTHFS, MTHFSD, MTIF2, MTIF3, MTM1, MTMR14, MTMR2, MTMR9, MTO1, MTOR, MTPAP, MTR, MTRF1, MTRF1L, MTRFR, MTTP, MTX1, MTX3, MUL1, MUS81, MUTYH,
MVB12A, MVK, MXI1, MYBBP1A, MYBL1, MYCBP2, MYCL, MYG1, MYL11, MYL12A, MYL12B, MYL6B, MYNN, MYO15B, MYO18A, MYO19, MYO1C, MYO1D, MYO1E, MYO5A, MYO5B, MYO7B, MYO9A, MYO9B, MYORG,
MYPOP, MYSM1, MZB1, MZF1, N4BP1, N4BP2L2, NAA15, NAA16, NAA20, NAA38, NAA60, NAALADL2, NABP2, NACA, NACA4P, NACC1, NADK, NADK2, NAE1, NAGK, NAGLU, NAGPA, NAIF1, NAMPT, NAMPT-AS1,
NANOS3, NANS, NAP1L4, NAP1L6P, NAPA, NAPB, NAPEPLD, NAPRT, NARF, NARF-AS2, NARS1, NARS2, NAT1, NAT10, NAV1, NAXD, NBDY, NBPF1, NBPF12, NBPF15, NBPF19, NBPF25P, NBPF3, NBPF9, NCAPH,
NCAPH2, NCBP2, NCBP2AS2, NCDN, NCKIPSD, NCLN, NCOA3, NCOA4, NCOA7, NCSTN, NDC1, NDC80, NDOR1, NDRG3, NDUFA11, NDUFA13, NDUFA3, NDUFA5, NDUFA6, NDUFA7, NDUFA9, NDUFAB1, NDUFAF1, NDUFAF7, NDUFAF8,
NDUFB1, NDUFB10, NDUFB3, NDUFB5, NDUFB6, NDUFB7, NDUFB8, NDUFB9, NDUFC1, NDUFC2, NDUFC2-KCTD14, NDUFS2, NDUFS3, NDUFS6, NDUFS7, NDUFV1, NDUFV1-DT, NDUFV2, NDUFV2-AS1, NEAT1, NECAB3, NECAP2, NECTIN4, NEDD8, NEDD8-MDP1,
NEIL1, NEK10, NEK11, NEK2, NEK4, NEK6, NEK8, NELFCD, NELFE, NEMF, NEMP2-DT, NENF, NEO1, NEPRO-AS1, NES, NEURL2, NEURL4, NEUROD4, NFATC2, NFATC2IP, NFATC3, NFATC4, NFIA, NFIB, NFIC,
NFKB2, NFKBIA, NFKBIB, NFKBIL1, NFKBIZ, NFXL1, NFYA, NGDN, NGRN, NHEJ1, NHERF1, NHLRC1, NHLRC2, NHLRC3, NIBAN2, NICN1, NIF3L1, NINJ2-AS1, NINL, NIP7, NIPA2, NIPAL1, NKAIN4, NKAP, NKAPD1,
NKAPP1, NKILA, NKIRAS1, NLRP14, NME1, NME1-NME2, NME2, NME4, NME7, NMNAT1, NMRK1, NMT1, NNT, NOAZFP, NOB1, NOC2L, NOC2LP1, NOC4L, NOL10, NOL12, NOL3, NOL4L, NOL7, NOL8, NOL9,
NOLC1, NOM1, NOP10, NOP14, NOP16, NOP2, NOP53, NOPCHAP1, NOS3, NOSIP, NOVA1, NOVA1-DT, NOXA1, NPHP1, NPHP3, NPHP3-AS1, NPL, NPLOC4, NPM3, NPNT, NPRL2, NPRL3, NPTX1, NQO1, NQO1-DT,
NR1H2, NR1H3, NR2C2, NR2F2, NR2F6, NR3C1, NR3C2, NR4A1, NR4A2, NR6A1, NRBP1, NRDE2, NRF1, NRG2, NRL, NRP1, NSA2, NSD3, NSFL1C, NSL1, NSMCE1, NSMCE1-DT, NSMCE2, NSMCE3, NSRP1,
NSUN2, NSUN3, NSUN4, NSUN6, NT5DC3, NTAN1, NTHL1, NTM-AS3, NTMT1, NUB1, NUBP1, NUBP2, NUBPL, NUCB1, NUCB1-AS1, NUCB2, NUCKS1, NUDCD1, NUDCD3, NUDT1, NUDT13, NUDT16-DT, NUDT21, NUDT22, NUDT3,
NUDT4, NUDT5, NUF2, NUFIP1, NUFIP2, NUMA1, NUMBL, NUP107, NUP133, NUP153, NUP155, NUP160, NUP205, NUP214, NUP35, NUP42, NUP50, NUP54, NUP62, NUP88, NUS1, NUSAP1, NUTF2, NUTM1, NUTM2A-AS1,
NUTM2B-AS1, NVL, NXF1, NXT1, NXT2, NYAP1, OARD1, OAS1, OAZ2, OAZ3, OBI1, OCEL1, OCIAD1, ODAD3, ODAD4, ODF2, ODR4, OGA, OGDH, OGFOD1, OGFOD3, OGFRL1, OGG1, OGT, OIP5,
OLA1, OLFML2B, OLFML3, OLMALINC, OPA1, OPA3, OPRL1, OR13E1P, OR5AN2P, ORC2, ORC4, ORMDL1, ORMDL2, ORMDL3, OSBPL10, OSBPL11, OSBPL3, OSBPL8, OSBPL9, OSCAR, OSGEP, OSMR, OSTC, OSTF1, OTUB2,
OTUD1, OTUD3, OTUD4, OTUD7A, OTUD7B, OVOL2, OXA1L, OXA1L-DT, OXNAD1, OXR1, OXSR1, OXTR, P2RX5, P2RX5-TAX1BP3, P3H3, PA2G4, PAAF1, PABIR1, PABIR3, PABPC1, PABPN1, PACC1, PACRG, PACRGL, PACSIN2,
PACSIN3, PADI1, PAF1, PAFAH2, PAGR1, PAICS, PAK1IP1, PAK2, PALB2, PALD1, PALM, PAM, PAN2, PANK3, PANK4, PAOX, PAPOLA, PAPSS1, PAQR4, PAQR8, PARD3, PARD3B, PARGP1, PARL, PARN,
PARP12, PARP14, PARP2, PARP6, PARP9, PARS2, PART1, PASK, PATL1, PATL1-DT, PATL2, PAWR, PAX5, PAXBP1, PAXIP1, PBK, PBRM1, PBX1, PBX2, PBX3, PCBP2, PCCB, PCDH1, PCDHB13, PCDHGC4,
PCED1A, PCF11, PCGF3-AS1, PCID2, PCIF1, PCLAF, PCLO, PCM1, PCNA, PCNP, PCNX3, PCSK4, PCSK7, PCSK9, PDAP1, PDCD10, PDCD2, PDCD2L, PDCD6, PDCD6IP, PDCD7, PDCL, PDCL3, PDE11A, PDE4A,
PDE4D, PDE4DIP, PDE5A, PDE6D, PDE7A, PDE8A, PDE9A, PDGFB, PDHB, PDHX, PDIA4, PDIA5, PDIA6, PDK2, PDK3, PDK4, PDLIM2, PDS5A, PDSS1, PDSS2, PDXDC1, PDXK, PDZD8, PEAK1, PEAK3,
PEBP1, PEF1, PELI1, PELI3, PEMT, PEPD, PER1, PES1, PET100, PEX1, PEX10, PEX12, PEX13, PEX19, PEX26, PEX3, PEX39, PEX6, PFAS, PFDN4, PFDN5, PFDN6, PFKFB4, PFKM, PGAM1,
PGAP1, PGAP3, PGAP4, PGAP6, PGBD2, PGD, PGGT1B, PGK1, PGM2L1, PGM3, PGPEP1, PGS1, PHACTR4, PHAF1, PHAX, PHB1, PHB2, PHC1, PHETA1, PHF12, PHF13, PHF14, PHF23, PHF5A, PHF6,
PHF8, PHKA2, PHLDA2, PHLDB1, PHLPP1, PHOSPHO2, PHPT1, PHRF1, PHTF1, PI4K2A, PIAS2, PICART1, PICK1, PIDD1, PIERCE2, PIEZO1, PIF1, PIGBOS1, PIGF, PIGG, PIGK, PIGL, PIGM, PIGO, PIGO-AS1,
PIGT, PIGU, PIGX, PIH1D1, PIH1D2, PIK3C2A, PIK3C2B, PIK3C2G, PIK3C3, PIK3CA, PIK3CA-DT, PIK3R1, PIK3R2, PIKFYVE, PIM1, PIN1, PIN1-DT, PINX1, PIP4K2B, PIP5K1B, PIPOX, PISD, PITPNA, PITPNM1, PITRM1
